Organism: Bos taurus
Source: Gene Ontology annotations
Aspect: biological process
Evidence codes: IEA electronic annotation; ISS sequence or structural similarity

Genes annotated directly (4):
- SLC28A2 (solute carrier family 28 member 2): involved in, IEA
- SLC29A1 (solute carrier family 29 member 1): involved in, IEA
- SLC29A2 (solute carrier family 29 member 2): involved in, IEA
- SLC29A3 (solute carrier family 29 member 3): involved in, IEA; ISS

GO term: inosine transport
The directed movement of the purine ribonucleoside inosine, also known as hypoxanthine riboside, into, out of or within a cell, or between cells, by means of some agent such as a transporter or pore.
Identifier: GO:0035340
Synonyms: hypoxanthine riboside transport
Parent terms: is a nucleoside transport
